# clk-2

Organism: Caenorhabditis elegans
Source: WormEnrichr library Gene Interaction Hubs BioGRID 2018
Set type: interaction partners of the named gene

Genes (90):
- F56C9.8 (uncharacterized protein)
- emb-30 (Abnormal embryogenesis protein 30)
- ckb-1 (Choline kinase B1)
- B0280.9 (U3 small nucleolar RNA-associated protein 18 homolog)
- mel-11 (cGMP-dependent protein kinase interacting domain-containing protein)
- oma-2 (CCCH-type zinc finger protein oma-2)
- wip-1 (WH2 domain-containing protein)
- asb-1 (ATP synthase F(0) complex subunit B1, mitochondrial)
- crb-1 (uncharacterized protein)
- gtnt-49 (Glycosyltransferase family 92 protein)
- Y52D5A.2 (Tyrosine-protein kinase)
- rpl-3 (Large ribosomal subunit protein uL3)
- hmg-4 (FACT complex subunit SSRP1-A)
- pros-1 (Homeobox protein prospero homolog 1)
- rnr-2 (Ribonucleoside-diphosphate reductase small chain)
- ucr-1 (Cytochrome b-c1 complex subunit 1, mitochondrial;Peptidase M16 C-terminal domain-containing protein)
- vps-24 (Charged multivesicular body protein 3)
- cox-5B (COX5B-domain-containing protein)
- F26A1.1 (Non-structural maintenance of chromosomes element 4)
- arx-6 (putative actin-related protein 2/3 complex subunit 4)
- unc-62 (Homeobox protein unc-62)
- R07E5.7 (vacuolar ATPase assembly integral membrane protein VMA21)
- ykt-6 (synaptobrevin family protein)
- yju-2 (Splicing factor YJU2)
- trd-1 (Tetratricopeptide repeat-containing protein trd-1)
- mex-6 (Zinc finger protein mex-6)
- gop-3 (SAM50-like protein gop-3)
- F09F7.5 (CRIB domain-containing protein)
- ccdc-55 (Nuclear speckle splicing regulatory protein 1 homolog)
- ZK418.5 (BOS complex subunit TMEM147)
- par-5 (14-3-3 domain-containing protein;14-3-3-like protein 1)
- F56D2.3 (DUF148 domain-containing protein)
- bug-1 (EGF-like domain-containing protein)
- Y64G10A.7 (Multiple epidermal growth factor-like domains protein 6)
- rpb-8 (putative DNA-directed RNA polymerases I, II, and III subunit RPABC3)
- rpb-2 (DNA-directed RNA polymerase II subunit RPB2)
- kin-9 (Protein kinase domain-containing protein)
- pdcd-2 (MYND-type domain-containing protein)
- spd-2 (Spindle-defective protein 2)
- sur-6 (Serine/threonine-protein phosphatase 2A regulatory subunit sur-6)
- itr-1 (Inositol 1,4,5-trisphosphate receptor itr-1)
- hsp-75 (Histidine kinase/HSP90-like ATPase domain-containing protein)
- fum-1 (putative fumarate hydratase, mitochondrial)
- lias-1 (Lipoyl synthase, mitochondrial)
- gld-1 (Female germline-specific tumor suppressor gld-1)
- dsl-3 (Delta-like protein)
- dhs-9 (Dehydrogenase/reductase SDR family member 1)
- rbr-2 (Lysine-specific demethylase rbr-2)
- atrn-1 (CUB domain-containing protein)
- bar-1 (Beta-catenin/armadillo-related protein 1)
- sftb-1 (Splicing factor 3B subunit 1 domain-containing protein)
- daf-4 (Cell surface receptor daf-4;Serine/threonine-protein kinase receptor;receptor protein serine/threonine kinase)
- lag-1 (Suppressor of hairless protein homolog)
- pha-4 (Defective pharyngeal development protein 4)
- dsh-2 (DiSHevelled related)
- F56D2.2 (RBR-type E3 ubiquitin transferase)
- gars-1 (Glycine--tRNA ligase)
- vps-4 (vesicle-fusing ATPase)
- ins-17 (Insulin-like peptide 17)
- nhr-9 (Nuclear hormone receptor family member nhr-9)
- C27F2.4 (Methyltransferase BUD23)
- cyc-1 (Cytochrome c domain-containing protein)
- depd-5 (DEP domain-containing protein)
- let-502 (Rho-associated protein kinase let-502)
- spn-4 (RRM domain-containing protein)
- D1044.5
- rars-1 (putative arginine--tRNA ligase, cytoplasmic)
- rad-51 (DNA repair protein RAD51 homolog)
- lin-29 (C2H2-type domain-containing protein;Zinc finger transcription factor lin-29)
- F08F8.10 (Nuclear transcription factor Y subunit)
- pqn-29 (Prion-like-(Q/N-rich)-domain-bearing protein)
- T20B12.7 (Anamorsin homolog)
- clpf-1 (Clp1 C-terminal domain-containing protein;Protein clpf-1)
- lin-3 (EGF-like domain-containing protein;Protein lin-3)
- mel-28 (Protein mel-28)
- ets-6 (Lin-15A/B-like domain-containing protein)
- F47C12.1
- icd-1 (Transcription factor BTF3 homolog)
- ztf-8 (C2H2-type domain-containing protein)
- fkh-5 (Putative forkhead-related transcription factor fkh-5)
- snfc-5 (SWI/SNF Subunit INI1 DNA binding domain-containing protein)
- dsl-6 (Delta-like protein)
- sel-8 (Protein lag-3)
- atp-2 (ATP synthase subunit beta, mitochondrial)
- chk-1 (Serine/threonine-protein kinase chk-1)
- C45G9.9 (uncharacterized protein)
- tbb-2 (Tubulin beta-2 chain)
- efn-4 (Ephrin-4)
- cdk-12 (Cyclin-dependent kinase 12)
- sos-1 (Son of sevenless homolog)
